Organism: Rattus norvegicus
Source: SMPDB, Enrichment Map gene sets
Note: members projected from human orthologs

Genes (1):
Aqp1

Pathway: Kidney Function - Descending Limb of the Loop of Henle
Identifier: SMP0121009
